IL8- and CXCR1-mediated signaling events
Mus musculus, NCI-Nature Pathway Interaction Database, Enrichment Map gene sets

Note: members projected from human orthologs

Genes (27):
- Akt1 (Akt serine/threonine kinase 1)
- Arrb1 (arrestin, beta 1)
- Arrb2 (arrestin, beta 2)
- Cbl (Cbl proto-oncogene)
- Cxcr1 (C-X-C motif chemokine receptor 1)
- Dnm1 (dynamin 1)
- Fgr (FGR proto-oncogene, Src family tyrosine kinase)
- Gna14 (guanine nucleotide binding protein, alpha 14)
- Gna15 (guanine nucleotide binding protein, alpha 15)
- Gnai2 (G protein subunit alpha i2)
- Gnb1 (guanine nucleotide binding protein (G protein), beta 1)
- Gng2 (guanine nucleotide binding protein (G protein), gamma 2)
- Grk2 (G protein-coupled receptor kinase 2)
- Hck (Hck proto-oncogene, Src family tyrosine kinase)
- Lyn (Lyn proto-oncogene, Src family tyrosine kinase)
- Pdpk1 (3-phosphoinositide dependent protein kinase 1)
- Pik3cg (phosphatidylinositol-4,5-bisphosphate 3-kinase catalytic subunit gamma)
- Pik3r6 (phosphoinositide-3-kinase regulatory subunit 6)
- Plcb1 (phospholipase C, beta 1)
- Plcb2 (phospholipase C, beta 2)
- Plcb3 (phospholipase C, beta 3)
- Pld1 (phospholipase D1)
- Prkca (protein kinase C, alpha)
- Prkcb (protein kinase C, beta)
- Prkce (protein kinase C, epsilon)
- Prkcg (protein kinase C, gamma)
- Rab5a (RAB5A, member RAS oncogene family)
